Organism: Homo sapiens
Source: ChEA3 tissue library, circulatory
Content: genes co-expressed with the factor in samples of this tissue

Co-expressed genes (300):
DYRK1B, DNAJC4, CDH24, HDAC7, PTOV1, MTA1, ZNF524, BBC3, FCGRT, SHC2, PACS2, ZNF219, NOP53, FAAP100, GPR162, FIGNL2, GRAMD1A, PLXNB3, MVB12A, CPSF1, SLC25A6, CRIP2, TMEM94, OPRL1, FAM171A2,
RP11-949J7.8, PRKAR1B, NPDC1, SSBP4, TRAF7, DLG4, EFNA4, MTMR9LP, ZMIZ2, WDR24, DAB2IP, ABHD17A, MARK4, ZNF513, XRCC1, CASKIN2, RNF208, ARAP3, LDB1, SLC12A9, GGA3, TGFB1, ZNF428, CDC42EP5, MXD4,
CCDC85B, C1QTNF5, ZNF775, HSF1, TSPAN9, ZNF581, NISCH, ZDHHC1, PIDD1, ADAMTS7, HSPB1, CIC, NUDT14, ROBO3, CACFD1, MBOAT7, MST1, PIP5K1C, AP2A2, BCAM, SIPA1, MINK1, ZNF76, POLL, GNB3,
BTBD2, SGSH, MAP3K11, DDAH2, FOXO6, HOMER3, TMEM79, DEAF1, ZDHHC8, TSPAN11, TBKBP1, WBP1, RXRB, TSC2, HDAC10, EML3, SCX, PLCD3, ARVCF, FAM89B, SPPL2B, SLC45A3, CLDN15, ULK1, PRRG2,
HOXA6, SAXO4, AC009336.19, RGL2, MLLT1, MATCAP1, SLC25A29, MYL6B, NINL, AKAP8L, FRAT1, NHERF2, RNPEPL1, TAMALIN, NHSL3, TCEA2, TBC1D22A, FAM167B, TMEM44, CTXN1, SH3GL1, SH2B1, B3GNT8, EBF4, ZNF768,
CACNB3, CCDC159, SGSM3, ZBTB45, SGSM2, INKA1, COL18A1, TMEM25, TLE2, VWCE, SEMA6C, PGLS, INPPL1, BAHD1, CLEC4GP1, JUP, RNF44, MAPK12, TEPSIN, HSPA12B, GDPD5, FBXL19, RAB11FIP3, ZFYVE19, UBTD1,
RFX1, VPS9D1, USP21, PWWP2B, ADCY4, NME3, PCGF2, LYL1, KANK3, FHIP2B, ZNF467, CCDC106, C1orf226, FAM43A, NUCB1, FHOD1, PLD2, PLXND1, WDTC1, TTYH3, ANO8, MED15, TAOK2, TMEM259, MFAP2,
AK1, CERS1, TMEM150A, PRR14, PNPLA6, SAMD10, CUEDC2, CLCN7, SHANK3, SAMD14, NCKAP5L, TRPV4, NPEPL1, TCF15, ZFTRAF1, ZNF579, ZNF575, PLCG1, PSKH1, ERF, WFS1, EEF2, JAG2, THEM6, DELE1,
MVB12B, ZNF444, HYI, CHADL, VILL, PLEKHG5, DGKZ, RHPN1, CADM4, PPT2, SPATC1L, GNAI2, GDPD3, EVA1B, TNK2, MPND, TCF3, SELENON, TAF1C, DOCK6, HOXA11, FSCN1, LEMD2, ZBTB12, GIPC3,
SLC16A11, MARCKSL1, MEN1, ATAT1, PLD3, SLC26A11, ANKRD13B, BMF, PLTP, YPEL3, LRFN3, HOXB3, LRRC75B, CTA-963H5.5, TACSTD2, DMTN, ZNF512B, DUSP8P5, EPHB2, ZNF580, MAP2K7, RPL18A, HOXD4, LIMD2, PPP1R37,
ARL2, TRIM47, CHMP6, EIF3F, SHARPIN, HSD17B14, CHKB, TM7SF2, C20orf96, LZTS2, AGAP3, SF3A2, SCRN2, MYPOP, BAG6, ZSWIM8, YJU2B, CEL, GORASP1, PLEKHG4, MAN2C1, EFCC1, NFATC1, CCM2L, KXD1,
PNPLA2, PDLIM1, ZNF771, PBX2, PXN, WSCD1, RARA, FBXO10, HOXA4, NECTIN2, CASTOR1, EFNA3, WDR6, C17orf67, ATP6AP1, CARM1, PIGQ, RFNG, SLC35E2B, ZNRF1, HOXB7, HSD17B8, FIZ1, MPST, EPN1

Transcription factor: ZNF358 (zinc finger protein 358)
